# NPAS3 (neuronal PAS domain protein 3)

Organism: Homo sapiens
Source: ChEA3 tissue library, prostate
Content: genes co-expressed with the factor in samples of this tissue

Co-expressed genes (300):
RP11-402K9.1, RP1L1, GOLGA8J, BEST3, TVP23A, GARIN6, SHISA9, KCNJ5, SCART1, KCNJ6, RP11-829H16.5, CACNA2D4, SLC14A2, RP11-665C16.1, ABCC9, POU2AF1, PRKCB, DNM1P34, CABP1, PARP15, AC005477.1, DCDC1, FLRT2, MYLK3, PEAK1,
BANF1P1, COX6B2, ATP8A2P2, ZC3H11D, CSTPP1, RPS2P45, KCNE4, ABHD12B, SLFN12L, ARL10, KRT26, ANKLE1, KLHL33, LRFN5, CIMAP1A, MGAT4C, PZP, CTD-2323K18.2, KLRD1, CTD-3006G17.2, IGHVII-30-43, CSMD3, HERC2P8, DRC8, CCDC90B,
LY9, AMER2, AC007326.1, MAB21L3, GALNT16, CCDC81, PPP5D1P, CCDC122, ZNF519, SCRG1, LRMDA, RBMS3, DUX4, TAS2R13, RP11-646I6.3, HERC2P5, RP11-536C10.3, GADL1, ZNF19, RP1-76C18.1, SPN, VSTM4, AC002400.1, RPL30P11, HTRA4,
STK33, GLIPR1L2, FAM228B, GOLGA8K, RP11-153M7.3, CFAP221, CTB-134H23.3, PPIAL4G, ACOT11, OR52P2P, EPPIN, WHAMMP3, CCDC169, DPP10, SRMP2, MROH7, ZNF585B, SYT10, ATP10B, C12orf76, ARHGAP22, NTRK3, FBXO15, GSG1, HYKK,
TOGARAM2, RP11-1060J15.3, ITIH5, RGS8, ASB4, AC008072.1, CD84, DDHD1, NME7, INTU, EYS, LINC02898, SPATA2P1, ADH4, CLNK, RP11-436M15.1, CYB5R4, SLC9A4, INGX, CCDC148, KIAA2012, RP11-749H20.3, PPP2R2B, AL023806.1, C4BPB,
ADAM32, TMC2, KCNV1, ACBD7, PCDHA4, ERVW-1, PROX2, HTN3, ADAMTSL3, TPH2, KYNU, STRC, AL023875.1, CLLU1, RP11-455G16.1, SNX29P2, PATL2, SHANK1, PCSK5, TSPAN10, PDZD7, RPL7P36, RILPL2, GABRA2, PARP11,
SYT15, ST8SIA1, MS4A2, AC073065.3, ZNF660, TCAF2, TTC7B, CD226, BCO2, TNR, GOLGA8R, RP5-1000K24.2, MTRFR, PRRX1, ODF2L, CFAP97D1, TCTN1, PRDM7, GOLGA8G, RP11-95J11.1, WDPCP, CLN5, EXOC3L4, TMEM236, PTGDR,
SEPTIN7P2, RUBCNL, AKR1B15, RABGAP1L, PRDM5, AC131263.1, CALHM5, ACKR2, SLC11A1, CCDC30, RPS6KA5, KIR3DX1, FGF13, RP11-20P5.2, L2HGDH, ZNF26, GZMB, ACSM2A, ZNF200, KRTAP5-7, ABCA6, OR5BJ1P, SLC35E3, PABIR3, ALG11,
NXNL2, SORCS1, RP11-589M4.4, IL40, LRRC74A, TRAPPC3L, RP11-270M14.1, RP11-428I12.1, INO80C, POM121L13P, STARD9, GNRHR2, RP11-814E24.1, TSSK4, ANKS4B, AMMECR1LP1, WHAMMP2, CLEC4E, KIRREL3, RP11-2H8.4, FCRL5, ELAVL3, CDKL1, DDI1, SLC9A7P1,
MYORG, GAPDHP61, ADGB, DCHS2, RP11-47I22.4, SPTLC3, ABCA9, XKR4, ASB3, PLEKHA5, MYO15A, ZDHHC15, WTIP, EPS15P1, OR2H1, AP002962.1, REDIC1, TESPA1, EPB42, KRTAP21-1, KIAA1328, OR11A1, OLA1P3, HHLA1, RPLP0P2,
REL, LRRC57, GYG2P1, FAM221A, CAPS2, HYDIN, RP11-568K15.1, HLA-L, AL691477.1, RP11-5N19.3, INSYN2A, ADGRE2, RP11-308D16.2, BCAS3, ZBTB8B, ZNF66, PLA2G4C, SPEF2, F13B, CACNA1A, MCF2L2, PDE6A, RPAP2, DYNAP, PCSK7,
NOPCHAP1, PLET1, CHST12, ADAMTS16, ANKRD30BP2, ARHGAP15, ZNF37BP, FUT2, SLC7A14, KLF8, RP11-384A12.1, APOL4, AC007618.3, ACACB, SULT1B1, ASB18, HLA-DQA1, SLC3A1, CCDC125, BTBD19, SCAND3P1, KCNJ1, ZSCAN30, PDE6C, HSPE1P18
